leukotriene-B4 20-monooxygenase activity
Rattus norvegicus, Gene Ontology annotations

Catalysis of the reaction: leukotriene B4 + O2 + reduced [NADPH-hemoprotein reductase] = 20-hydroxy-leukotriene B4 + H+ + H2O + oxidized [NADPH-hemoprotein reductase].

Identifier: GO:0050051
Parent terms: is a oxidoreductase activity, acting on paired donors, with incorporation or reduction of molecular oxygen, reduced flavin or flavoprotein as one donor, and incorporation of one atom of oxygen
Aspect: molecular function
Evidence codes: EXP inferred from experiment; IBA biological aspect of ancestor; IDA direct assay; IEA electronic annotation; ISO sequence orthology

Genes annotated directly (4):
- Cyp4f1 (cytochrome P450, family 4, subfamily f, polypeptide 1): enables, IDA PMID:10486137; IDA PMID:14634044; IEA; IBA
- Cyp4f18 (cytochrome P450, family 4, subfamily f, polypeptide 18): enables, IBA; ISO
- Cyp4f4 (cytochrome P450, family 4, subfamily f, polypeptide 4): enables, IDA PMID:14634044; EXP PMID:17418803; IDA PMID:9344476; IEA; 1 more
- Cyp4f40 (cytochrome P450, family 4, subfamily f, polypeptide 40): enables, IBA
